Gene list: HCC1897 (part 1 of 2)
Species: Homo sapiens
Database: Harmonizome dataset CCLE Cell Line Gene CNV Profiles
Description: cell line derived from lung (Cancer Cell Line Encyclopedia)
Set type: cell line
Association: gene-cell line associations by copy number variation of gene across cell lines
Measurement: copy number variation by microarray

High copy number (1123):
SORCS1, SORCS3, ABCC2, BAHCC1, MAML3, INA, RPEL1, NT5C2, PCGF6, LOC100505795, ATAD1, DPT, KCNIP2-AS1, KCNIP2, MIR3158-1, MIR3158-2, OGA, FGF8, NPM3, POLL, FBXW4, DPCD, BTRC, SCARNA3, FGF12,
LINC01098, AS3MT, CYP17A1, CNNM2, BORCS7-ASMT, BORCS7, GALNT7, MIR4276, HMGB2, CEP44, SAP30, HAND2, HAND2-AS1, HPGD, FBXO8, SCRG1, MMAA, C4orf51, POU4F2, LINC01095, LSM6, ZNF827, SLC10A7, ACTR1A, SLC68A1,
FRG1, FRG2, LOC339975, TLR3, ZFP42, LINC00290, F11, KLKB1, CYP4V2, MTNR1A, F11-AS1, LOC100507053, ADH4, CFAP58, MAP9, NPY2R, TDO2, ASIC5, GUCY1B1, GUCY1A1, CTSO, ANXA2P1, SFRP2, RNF175, TLR2,
MND1, TRIM2, FHDC1, TMEM131L, TIGD4, ARFIP1, TMEM154, MIR3140, PRSS48, FHIP1A, PBX1, MAB21L2, GATB, HSP90AA4P, TP63, MIR4453HG, MIR4453, STOX2, FBXW7, DUX4L4, TRIML2, PAPSS2, TRIML1, FGG, FGA,
FGB, LRAT, RBM46, DCHS2, NOLC1, PPRC1, HPS6, PITX3, ELOVL3, GBF1, LDB1, NFKB2, PSD, FBXL15, CUEDC2, C10orf95-AS1, C10orf95, MIR146B, NAALADL2, UFSP2, LRP2BP, ANKRD37, PDLIM3, CFAP96, CCDC110,
COP1, SPATA4, SPCS3, LOC100506122, ASB5, PLRG1, TNR, MIR548T, TTC29, SCOC-AS1, SCOC, CLGN, TRAPPC11, CLDN22, CLDN24, RWDD4, LOC389247, ING2, CDKN2AIP, WWC2, WWC2-AS2, CIBAR1P2, ANAPC10, OTUD4, ABCE1,
CALHM3, SH3PXD2A-AS1, DCTD, CALHM1, ADAM29, GLRA3, SORBS2, SH3PXD2A, LILRB3, TAF5, MIR1307, ATP5MK, STX17-AS1, STX17, REEP1, GPM6A, MCTP1, MIR936, COL17A1, SFR1, SLK, STN1, TBC1D9, LUZP2, CFAP126,
SDHC, MPZ, TLL1, SNORD73A, SH3D19, MIR3688-1, MIR3688-2, SPOCK3, RAPGEF2, FNIP2, SPMIP2, UBE2E3, HHIP, HHIP-AS1, MIR1305, MGC45800, ARMH3, LBX1-AS1, LBX1, SLAMF7, NIT1, KLHDC9, B4GALT3, PFDN2, UFC1,
ARHGAP30, USF1, NECTIN4, DEDD, USP21, PPOX, TSTD1, LY9, FCER1G, ITLN2, ITLN1, TOMM40L, MIR5187, APOA2, ADAMTS4, NDUFS2, NR1I3, F11R, CD84, SLAMF1, SLF2, KAZALD1, TWNK, MRPL43, SFXN3,
MIR608, PDZD7, LZTS2, SEMA4G, TLX1NB, TLX1, ELMOD2, UCP1, AGA, NEIL3, WDR17, NEK1, CLCN3, HPF1, AADAT, MFAP3L, LOC100506085, HSP90AA6P, CD48, SNX25, TRIM8, ARL3, TMEM184C, MIR4799, EDNRA,
SUFU, SMAD1, IL15, NEURL1, SMARCA5, GUSBP5, FREM3, GYPB, TIPRL, SFT2D2, GPR161, RNU6-34P, RNU6-33P, TBX19, ANKRD36BP1, MIR557, LOC100505918, XCL2, XCL1, GK3, MSMO1, MIR578, TRIM61, TRIM60, TMEM192,
FAM218A, APELA, PPIAL4E, GYPE, RPS3A, ENPP6, MIR4482, GSTO1, MIR609, GSTO2, ITPRIP, MIR3945, LOC731424, ACSL1, LOC728175, SLED1, GALNT13, ANXA10, DDX60L, PALLD, HELT, LINC01093, SLC25A4, CFAP97, VEGFC,
PCP4L1, CBR4, ATP1B1, SMIM31, CASP3, CENPU, SLC19A2, CCDC181, BLZF1, TENM3, DDX60, C4orf46, ETFDH, PPID, TMEM144, GASK1B, LOC340017, DCLK2, CD244, PAX2, MIR4789, WBP1L, SFXN2, INPP4B, PRMT9,
LILRA6, LOC645166, USP38, DCAF6, NPY1R, NPY5R, TMA16, TKTL2, CFAP43, NR4A3, RNF150, NOAZFP, GRIA2, ARHGAP10, SH3RF1, GYPA, IRF2, SCYL3, METTL18, FIRRM, NTMT2, MIR3119-1, MIR3119-2, FMO6P, LINC01142,
MIR1295A, MIR1295B, FMO3, GORAB, F5, SELP, SELL, JADE1, FMO1, FMO2, GRID2, DDAH1, RAB9BP1, TRA2B, IGF2BP2-AS1, DGKG, LOC253573, ETV5, DLG1, SELE, MAP3K13, ANP32CP, NAF1, CPE, KLHL2,
NMRAL2P, SLC17A6, FANCF, ANO5, FAM3C, GLRB, LINC00626, PRRX1, MROH9, TOP1P1, FMO4, RXFP1, ADIPOQ-AS1, NBPF15, EHHADH-AS1, EHHADH, IGF2BP2, HTATIP2, SLC6A5, SENP2, TMEM41A, PELI1, LIPH, ADIPOQ, SNORD2,
KNG1, LINC01192, PXDNL, CD300LD-AS1, CD300LD, CCDC179, SVIP, DNAJB11, NBPF14, RTP1, KIFAP3, AHSG, FETUB, GAS2, TBCCD1, CRYGS, COMMD10, ST6GAL1, PRMT3, THAP1, MIR4469, RNF170, MAGEF1, SNORA81, SNORA4,
SNORA63, MIR1248, PAK2, CEP19, SENP5, PIGX, SCLT1, NUF2, RTP4, RPL39L, NME7, MASP1, SST, RTP2, BCL6, LOC100131635, PRRC2C, VPS8, MARCHF1, C3orf70, LSG1, FAM43A, HOOK3, IGSF8, ATP1A2,
KCNJ9, KCNJ10, PIGM, LINC01133, RB1CC1, FAM78B, MIR921, ADRA2A, RPL13AP6, SHOC2, MIR4680, BBIP1, PDCD4-AS1, PDCD4, NCBP2, MGC2889, PLAAT1, ATP13A5, CADM3-AS1, IFI16, ACKR1, CADM3, FCER1A, AIM2, OR10J3,
ATP13A3, GP5, ATP13A3-DT, CPN2, HES1, LRRC15, LINC00887, ZNF804A, RFC4, EIF4A2, PCYT1A, LINC00885, TM4SF19, DYNLT2B, TM4SF19-DYNLT2B, SLC51A, RNF168, UBXN7, ZDHHC19, SMCO1, WDR53, NRROS, GAB1, TMEM44-AS1, TMEM44,
CASQ1, DCAF8, PEA15, SNHG28, SLAMF8, APCS, CRP, VSIG8, OR10J1, FCRL6, DUSP23, CFAP45, GPAM, NHLH1, PEX19, GABRA1, ECT2, NCEH1, SPATA16, LOC100507391, POTEA, OR10J5, CLDN1, LINC01060, GARIN6,
KLHL20, MELTF, SLAMF9, IGSF9, TAGLN2, FNTA, HGSNAT, POMK, LPP-AS2, FLJ42393, PDGFC, LINC00992, ZDHHC6, NCSTN, COPA, VANGL2, SUMO1P3, KLRK1, KLRC4-KLRK1, AQP7, HJV, TMEM212, GHSR, TNFSF10, EPHB3,
OPA1-AS1, LOC647323, DPPA2P3, NFX1, P3H2, XXYLT1, TNK2, ANKRD45, SNORD66, CHRD, THPO, CLCN2, FAM131A, POLR2H, MIR4797, DLG1-AS1, MIR548Q, RNU6-16P, MIR4295, DVL3, ABCF3, AP2M1, ABCC5-AS1, HTR3D, EIF2B5,
ABCC5, HTR3E, PDZK1, BCHE, AQP3, ALG3, VWA5B2, MIR1224, CAMK2N2, ECE2, PLD1, ACSL5, PYDC2, RBM8A, NUDT17, GNRHR2, POLR3C, TXNIP, PARL, MAP6D1, PEX11B, PIAS3, ANKRD35, RUMY4, PPIAL4G,
ANKRD20A12P, OPA1, HRG, CHMP5, GMNC, PSMD2, EIF4G1, FLJ38576, BAG1, SPINK4, CD160, BDH1, SNTG1, NOL6, CCDC50, MIR944, TCF7L2, FYTTD1, UTS2B, GPHRA, LPP, OSTN, LRRTM3, HTR3C, SYT14P1,
LOC550113, MIR558, RPL22L1, EIF5A2, POLR3GL, ANKRD34A, LIX1L, ITGA10, NELL1, KLHL24, TPRG1-AS2, TPRG1, BAIAP2, B4GALT1, RPL35A, LRCH3, MIR922, APTX, MIR569, TMEM207, CLDN16, PEX5L, SUGT1P1, ANKRD18B, VTI1A,
YEATS2, CHMP6, BAIAP2-DT, PDE4D, DNAJA1, FSTL5, SMU1, MCCC1, DCUN1D1, ACAP2, ATP11B, B3GNT5, LAMP3, KLHL6, MIR338, MIR1250, MIR657, MIR3065, RUBCN, SNAR-I, RGS5, MIR99AHG, LOC401134, LOC728989, LMLN,
USP13, MRPL47, NDUFB5, ACTL6A, GULP1, NR3C2, SLC2A2, TNIK, TMEM215, ATP13A4, TTC14, CCDC39, MFN1, GNB4, ZNF639, KCNMB3, FNDC3B, IL1RAP, BIRC6, SLC7A14, DRC9, HYDIN2, PTEN, ANKRD18DP, RNF115,
ANXA2P2, PTENP1, FAM149A, ATP1A4, PRIMPOL, DNAJC19, FXR1, PRSS3, ZMAT3, SNHG33, MCF2L2, TBL1XR1, RIGI, TOPORS, TZMP1, TF, CLDN11, ACO1, SKIL, MMRN1, PRKCI, FBXO45, SI, FAF1, OCIAD1,
RALYL, TMPRSS11F, TECTB, LILRA5, FLJ46066, SOX2, SOX2-OT, SRPRB, OCIAD2, NDUFB6, MGAT4C, LINC01014, GPR160, SAMD7, LOC100128164, SEC62, LRRIQ4, UBAP1, LINC00578, DCAF12, SNORD121A, UBE2R2, C3orf36, NLGN1, GALNTL6,
RAB6B, SH3YL1, MTVR2, DGKE, MIR3614, TRIM25, KCNMB2, SRGAP2B, TAF1L, PHC3, LRRC31, LRRC34, KIF24, CWH43, ZNF750, FANCG, ATOSB, VCP, STOML2, PIGO, WDR45B, MIR4324, SPATA31F2P, UBAP2, AMOTL2,
NARF, CYBC1, SLCO2A1, TFRC, ANAPC13, MIR4788, FN3K, KY, COIL, CEP63, C17orf67, KCTD8, FN3KRP, CD36, FRYL, NUDT2, MYNN, TERC, ACTRT3, DNAJB5, PHF24, SPATA31G1, RAB40B, MRPS23, CTNNA3,
UNC13B, FOXK2, CD37, DKKL1, TEAD2, LRRIQ3, CUEDC1, GUCY2GP, TBCD, ANKFN1, NOG, LOC100133050, MAPK10, RYK, LRRTM4, VEZF1, SRSF1, MYORG, HEXD, UTS2R, LOC653513, PFN1P2, AKAP1, SLC6A16, SGSH,
SLC26A11, RNF126P1, SCPEP1, MB21D2, LPO, MPO, OR4D1, OR4D2, EPX, MSX2P1, MKS1, DYNLL2, TSPOAP1, MIR142, MIR4736, SUPT4H1, GALT, TEX19, CD7, SECTM1, ENHO, DNAI1, CNTFR, SLIT2, SEMA3D,
FAM219A, SPMIP6, SPATA31F1, CCL21, CCL19, CCL27, IL11RA, FLT3LG, SLC17A7, GFY, PIH1D1, KASH5, ALDH16A1, PTH2, ANO3, APOD, MMD, LRRC37A3, TOM1L1, COX11, DCTN3, RPP25L, SIGMAR1, ARID3C, CNTFR-AS1,
TSPOAP1-AS1, ETV1, NCAM2, OGFOD3, NAPSA, KCNC3, PCTP, MIR150, SNORD32A, SNORD34, SNORD33, RPL13A, RPS11, SNORD35A, SNORD35B, RRAS, PRRG2, PRR12, OR4K14, HLF, KLK5, KLK6, KLK7, KLK4, SIGLEC16,
GPR32, MYBPC2, NR1H2, POLD1, SPIB, LRRC4B, ASPDH, JOSD2, SYT3, EMC10, GARIN5A, SNAR-F, C19orf81, SNORD88C, SNORD88A, SNORD88B, ACP4, C19orf48P, TMEM277P, KLK1, ZNF473, SNAR-D, SNAR-B2, SNAR-B1, PCCB,
STXBP4, HSF5, RNF43, TMEM100, SEPTIN4, MTMR4, SIGLEC11, MYH14, IZUMO2, SCAF1, NAPSB, IRF3, OR4C11, NOSIP, KLK8, KLK9, KLK12, KLK10, KLK11, CTU1, KLK3, KLKP1, KLK2, OR4K15, GAA,
EIF4A3, CARD14, CLEC11A, SHANK1, ADGRL4, LOC441601, PPP1R2, SIGLEC17P, SIGLEC7, MIR125A, MIR99B, MIRLET7E, SPACA6, CD33, SIGLECL1, CISD2, UBE2D3, MSL2, BCL2L12, MIR4739, FCGRT, SDHAP1, KLK14, KLK13, MIR4749,
PNKP, ADAM22, PRR29, LOC646813, CDC42EP4, ZNF473CR, CPSF4L, MTNAP1, OR4C45, SIGLEC9, TCIM, IGLON5, TEX14, RAD51C, OR4A47, ICAM2, SLC9B1, PXYLP1, SLC25A36, NFKB1, ZNF766, MIR643, ZNF480, ENPP7, SLC9B2,
STAG1, MAP2K6, RCN3, FUZ, PTOV1-AS1, MED25, PTOV1, ERN1, VRK3, ADM5, MIR5088, TRIM51G, SIGLEC8, GH2, TCAM1P, CSH2, BDH2, GH1, LOC729683, LIMD2, STRADA, CD79B, CSH1, DDIT4L, NPTX1,
SCN4A, COG1, SSTR2, EMCN, OR4C15, FDXR, HID1, OTOP3, OTOP2, VCF1, HAS1, APOH, FPR1, CLDND2, C19orf84, VSIG10L, ETFB, NKG7, LIM2, SIGLEC10, LOC100129083, LOC220729, OR4A15, AMZ2P1, GNA13,
ZNF610, KLK15, PPP2R3A, CDR2L, ATP5PD, MRPL58, SPSB4, IL20RB, CBX8, CBX2, SMG8, CPT1C, AP2A1, CEACAM18, MGC16275, H2AZ1, LOC256880, RPL38, PRMT1, PLEKHM1P1, TRIM47, TRIM65, MRPL38, UNC13D, WBP2,
CSHL1, FTSJ3, PSMC5, CCDC47, QTGAL, DDX42, SMARCD2, DNAJB14, DAPP1, LAMTOR3, JPT1, CENPE, TACO1, ENDOV, MIR4730, MIR4524B, MIR4524A, ABCA6, PPP2R1A, ZNF836, TRIM51HP, CEP131, NDUFAF8, TEPSIN, GRIN2C,
USH1G, ZNF880, ZNF528, NAT9, SLC38A12, MIR4751, ZNF611, ZNF600, ATF5, TRIM48, SLC35G2, NCK1, OR4C16, SFRP1, YTHDC1, XRN1, FPR2, ZNF83, MTTP, KCTD2, RGS9, TRMT10A, PPM1E

Low copy number (2297):
SYT1, ZDHHC3, CYFIP1, SERPINB8, KRT33B, CTSB, NRP1, ACSBG1, CHKB, CERK, COMT, ITM2C, HHATL, ARNT2, RGS10, ZNF366, CDRT15P3, LRP5L, FAM120A, APOL3, CD82, PDE10A, OR10G7, GRIK1, IL32,
PACRG-AS1, LOXL1, TMEM52B, FARS2, EPHB1, RASSF4, DAXX, SHB, CHKB-DT, ZBED3-AS1, GRIK1-AS2, LINC02877, PEMT, CCDC116, ZSWIM6, MRPL3, C1QTNF6, MPPED2, ABHD10, SRGAP1, ZBTB22, VPS33B, TAPBP, SLC1A2, ARVCF,
TXN2, ZNF420, ZNF568, TMEM132E-DT, LOC440173, NAV2-AS4, TMEM132E, SMOC2, SLC22A2, TUB, MCF2L, LOC728613, TNFRSF11A, VAC14, TMEM108, MYOM2, HIRA, P2RX6, P2RX6P, SLC7A4, LRRC74BNL, BACH2, SPATA13, IQSEC1, LIG1,
MDGA1, WDR46, SCML4, RORA, TKT, FOXO3, VIPR1, CCDC33, PFDN6, RGL2, LMO1, GFRA1, HMGCLL1, KLF12, LDC1P, CYP2G1P, NT5M, SV2C, RTL10, GNB1L, GCLC, ANXA11, HDAC4, TMEM266, PROSER2,
CRKL, SS18L1, SERINC5, LRRC74B, AIFM3, ZBTB20, SMOX, ZDHHC14, PPFIA3, TRPM4, HRC, DMRT1, DMRT2, DMRT3, STMN4, RBM20, MAMLD1, ERCC2, AFAP1L2, BTN2A1, MGST3, SYNGR1, ZNF552, SLC25A43, SLC6A6,
CD6, TAOK2, LIPC, PPIL2, GYG2, CYP2E1, RIMS1, FGF14, LOC606724, SLX1A-SULT1A3, SLX1A, SLX1B, LOC388242, BOLA2, LOC613038, SULT1A4, SULT1A3, BOLA2B, SLX1B-SULT1A4, SMG1P2, SLC45A2, SNORD95, RACK1, KANK1, ATP11A,
PACRG, APBA1, LINC03122, THAP7-AS1, TBC1D5, LOC100288974, MIR185, DAAM2, TVP23C-CDRT4, SNORD115-10, SCUBE1, SNORD115-5, SNORD115-9, IQSEC3, MED15, TPST2, SNORD115-12, SNORD109A, SNORD109B, PRR5, MTUS2, DOCK8-AS1, FBLN2, SYNE3, PRR5-ARHGAP8,
HIC2, HLA-DRB1, THAP7, LZTR1, FANCL, MIR3618, TRMT2A, RANBP1, ZDHHC8, LOC388849, LOC284865, LINC00896, COL13A1, RYR3, LRIG1, BCAR1, TBC1D22A, ACTN1, B3GALT4, RPS18, HLA-DRA, COL11A2, RXRB, HLA-DPA1, MIR219A1,
HSD17B8, HCG25, VPS52, SLC39A7, RING1, MOB4, MARS2, RFTN2, TMEM191C, MIR1306, TLR5, MYT1L, CPNE5, FAM107B, SAXO1, HSPD1, HSPE1-MOB4, HSPE1, COQ10B, SF3B1, LMTK1, TSBP1, BTNL2, CLYBL, HLA-DOA,
NABP1, POM121L4P, LOC145837, RPLP1, KIF23, VWA8, RAB11A, C2orf66, GTF3C3, LOC100130452, C15orf61, IQCH-AS1, SKOR1, CALML4, CLN6, FEM1B, DGCR8, NAV2, DOCK8, MCCD1, CPT1B, CHKB-CPT1B, TNXA, CYP21A1P, CYP21A2,
GTF2H4, SFTA2, VARS2, MIR4640, DDR1, FKBPL, ATF6B, CHEK2P2, BRD2, HLA-DMB, MUC21, LCTL, ABCA4, HCG23, MICB, NFKBIE, MIR4647, SLC35B2, TMEM151B, HSP90AB1, SLC29A1, MYO1B, TMEM191A, SPATS1, MIR4642,
ANP32A-IT1, MIR4312, SPESP1, IGDCC4, IGDCC3, MIR4511, PARP16, DENND4A, SNAPC5, SNORD16, RPL4, SNORD18A, SNORD18C, SNORD18B, SCARNA14, TIPIN, MIR4311, CCDC150, AAGAB, IQCH, HLA-DQA2, MAP2K5, CLPX, CILP, TANGO2,
EWSAT1, FAM3B, GLCE, AUTS2, ADGRD1, TLR8-AS1, TLR8, PDCD7, PCGEM1, NLRP2, AIF1, SNORD84, NFKBIL1, ATP6V1G2, NCR3, TNF, LST1, LTB, LTA, C4B, DXO, WHR1, C4B_2, C4A, MIR1236,
UBAP1L, KBTBD13, SPG21, ANKDD1A, RASL12, SLC51B, HLA-DMA, FBXW4P1, HLA-C, POU5F1, TCF19, HCG27, C6orf15, CDSN, MUC22, MUCL3, SMAD6, ZMYND11, U2AF1L4, PSENEN, IGFLR1, PROSER3, LIN37, ARHGAP33, PRODH2,
HSPB6, HAUS5, RBM42, TMEM147, LOC100506469, GAPDHS, ATP4A, UPK1A, UPK1A-AS1, ETV2, ZBTB32, COX6B1, PPIB, SNX22, DIS3L, PIF1, PLEKHO2, FRS3, TOMM6, PRICKLE4, PGC, BOLL, CDH4, MIR4641, DRC5,
CDC5L, PGK2, CRISP3, CRISP2, GLYATL3, RHAG, C6orf141, SLC24A1, DPP8, APOBEC2, OARD1, TSPO2, TREML1, TREM2, TREML3P, TREML5P, TREML4, TREM1, NCR2, TREML2, TDRG1, STK17B, CORO2B, HLA-DPB1, YDJC,
SLC1A7, ATP2C2, MIR548AJ2, ZNF185, MRPL14, TMEM63B, SNORD117, DDX39B, ATP6V1G2-DDX39B, GSTA3, LIMCH1, MIR4646, APOM, LY6G5C, LY6G5B, CSNK2B, GPANK1, C6orf47, SNORD48, HSPA1B, SKIC2, NEU1, SNORD52, SNHG32, CFB,
EHMT2, VWA7, NELFE, SLC44A4, VARS1, ZBTB12, C2, SAPCD1, LY6G6C, LY6G6E, LY6G6D, CLIC1, MPIG6B, DDAH2, LY6G6F, ABHD16A, MSH5-SAPCD1, MSH5, TNXB, MTFMT, MYH9, UBE2L3, MIR629, TLE3, PSMB8,
TAP2, PSMB8-AS1, ENPP4, PLA2G7, ANKRD66, SLC25A27, TDRD6, ENPP5, CES5AP1, ZDHHC8BP, PSORS1C2, PSORS1C1, RETREG1, NPHS1, HCST, KMT2B, TYROBP, POLR2I, WDR62, LRFN3, ZNF146, ZNF565, COX7A1, TBCB, ZNF26,
CAPN11, CIAO2A, SNX1, VEGFA, GTPBP2, MAD2L1BP, RSPH9, MRPS18A, HLA-B, MAGI2, LINC00654, LSR, HAMP, USF2, MIR1272, RBPMS2, TFEB, TAF8, BYSL, MED20, USP3, FOXP4, AARS2, GLS, GPR39,
MMUT, ANP32A, CRISP1, DEFB112, DEFB113, DEFB110, DEFB133, DEFB114, MIR4268, INTS14, TFAP2D, PI4KAP2, CENPQ, NFYA, UNC5CL, LINC00951, PSORS1C3, ANKRD44, CHRNA5, CHRNA3, CHRNB4, ITGA11, IL17F, IL17A, MIR206,
MIR133B, MCM3, EFHC1, PAQR8, GSTA7P, FFAR2, VWF, HACD3, LOC730101, ZWILCH, CHPF, TMEM198, MIR3132, MIR3131, WNT6, WNT10A, CYP27A1, SLC23A3, PRKAG3, ASIC4, DNPEP, CRYBA2, ABCB6, CFAP65, MIR153-1,
RESP18, STK16, ZFAND2B, DES, IHH, LOC100129175, FEV, DNAJB2, GLB1L, GMPPA, RETREG2, SPEG, ANKZF1, LINC00608, ATG9A, PTPRN, MIR375, CDK5R2, TUBA4A, TUBA4B, TTLL4, CNOT9, STK36, RNF25, SLC11A1,
VIL1, CTDSP1, MIR26B, PLCD4, ZNF142, USP37, BCS1L, LINC03040, GSTA5, SBSN, KRTDAP, DMKN, HSPA1A, HSPA1L, LSM2, LINC00593, PCLAF, GUCA1B, MRPS10, AGER, PPT2-EGFL8, AGPAT1, PBX2, RNF5, PPT2
